CCNG2 (Homo sapiens): relations recorded in curated interaction databases

CCNG2 interacts with EFHC2 (BioGRID) [PMID 25416956]; HNF4A (BIND) [PMID 14988562]; HNRNPL (BioGRID) [PMID 28611215]; NME2 (BioGRID) [PMID 28514442, 33961781]; NRIP2 (IntAct/BioGRID) [PMID 21988832]; PPP2CA (BioGRID/HPRD) [PMID 11956189]; PPP2R5B (BioGRID) [PMID 11956189]; PPP2R5C (BioGRID) [PMID 11956189, 28514442, 33961781]; PPP2R5D (BioGRID) [PMID 28514442, 33961781]; PPP2R5E (BioGRID) [PMID 28514442]; PTPA (HPRD) [PMID 11956189]; SKP1 (BioGRID) [PMID 18784254]; SKP2 (BioGRID) [PMID 18784254]; TAF1 (BIND) [PMID 12808131]; TASOR2 (BioGRID) [PMID 25416956]; TCF7L2 (BioGRID) [PMID 27107012]; ZNF410 (BioGRID) [PMID 32296183].